# HMCN1

Organism: Homo sapiens
Source: Harmonizome dataset Pathway Commons Protein-Protein Interactions
Set type: interacting protein
Association: protein-protein associations from low-throughput or high-throughput protein-protein interaction data
Measurement: association by data aggregation

hemicentin 1. This gene encodes a large extracellular member of the immunoglobulin superfamily. A similar protein in C. elegans forms long, fine tracks at specific extracellular sites that are involved in many processes such as stabilization of the germline syncytium, anchorage of mechanosensory neurons to the epidermis, and organization of hemidesmosomes in the epidermis. Mutations in this gene may be associated with age-related macular degeneration. [provided by RefSeq, Jul 2008] (NCBI Entrez Gene Database, 83872)

Genes (2):
- UBC (ubiquitin C)
- DDX1 (DEAD-box helicase 1)

Link: http://www.ncbi.nlm.nih.gov/gene/83872
